Gene list: PMC4267785-pone.0114739.s001.xlsx-FDR 1 down-Unnamed 2
Species: Homo sapiens
Database: Enrichr library Rummagene signatures
Study: PMC4267785
Set type: gene sets mined from supplementary tables of open-access papers
Resource: https://rummagene.com/

Labelled down (406):
CADPS, RAB6B, CACNB2, ACTG2, CLSTN3, EEF1A2, CMIP, CLEC2L, TGM2, TCF7L2, CHGA, OAS1, RSPO2, NEBL, NECAB2, MTARC2, PLEKHA5, PPP3CB, CEBPA, FGF14, SCN2B, NDRG2, SLC4A7, MATK, CGNL1,
CHRM2, SLC4A4, KCNC4, PALM, GNG3, ZNF385B, FBXO2, RGS7, CELF2, ENHO, ADARB1, GPC5, SUSD4, PTH1R, OMD, CLDN10, NTRK2, SORCS1, PRKAR2B, LRRC2, GIMAP5, FLT1, GRIA2, KCTD1, GIMAP4,
IFI27L1, ITGA8, TOX2, RNF150, HCLS1, ATP2B1, CPNE5, RUNDC3B, HPCA, GATA2, RAB26, ACSL6, PPP3CA, SDR16C5, NDRG4, ARHGAP32, DDIT4L, OXR1, SMOC2, MRTFB, PRUNE2, PRICKLE1, SYT7, OAS2, PSD2,
RNF144B, RGS20, SLC2A5, CCDC7, NEUROD2, VSIG4, TCERG1L, RTN1, SYT17, KCNH3, TGFBR3, HIGD1B, ZMAT4, NUDT10, KCNN3, CAMK1G, NEUROD6, IQSEC3, P2RY14, FABP6, CLIC5, PDXK, TNFSF10, CHST15, LMOD1,
PTPN5, NSF, RIT2, MX1, ACTN1, KIAA0319, FGD4, PPARGC1A, SLC25A18, TRPM3, ASS1, ADGRL2, SMCO4, HOMER1, CREB3L3, STAT6, ALAS2, SERPING1, AQP9, ADCY8, FBXW7, SNPH, KCNB1, PPP1R1B, BUB1B-PAK6,
CREG2, CXCL14, KCNH5, STXBP1, HCK, GPR162, CNTN3, ACVRL1, PSD, CNKSR2, TP53I11, PDP1, SOSTDC1, FCGR2B, ADH1C, CSGALNACT1, IFI27L2, GPM6A, PLA2G7, NBEA, PTPRB, SERPINA1, RASIP1, PRKCH, CAMK2G,
TPD52L1, ASXL3, KLK7, PDE4A, CCDC80, ACSL5, GFOD1, SOX9, IFITM1, ADCY4, FOXF1, LMO7, KCNC1, HPRT1, LRFN2, PRSS1, PAPLN, TRIM36, RGS10, SPAG1, XK, CDH7, SLC4A3, UNC13A, PRSS3P2,
ENTREP1, KLHL1, SORBS2, IRX6, EGR3, RIPOR2, GRM8, ADH1B, LHX2, DENND3, FCGR2C, PLSCR4, VCAM1, SLC2A14, KIF6, SLC1A3, HIPK1, PLXNA4, APOL1, SLITRK5, FMN2, MAP3K15, CADPS2, IGF1, ADGRL4,
PPP2R2C, COX7A1, RET, SNAP91, MECOM, ABR, CDH18, EYA1, INSM2, EPHA5, NUDT11, CDK14, ATRNL1, SSTR2, TAC3, POLI, TLN2, KCNV1, PPL, PTCHD1, CFH, DISP2, LTF, ATP1A3, PLEKHA6,
ADD2, STARD8, PFKP, CYB561, SCN4B, KLF9, ESRRG, ECE2, MGAT4C, KIT, KCNA5, CLEC3B, MT1X, PI4KA, MICU3, TNXB, FCGR2A, HACD4, CELF5, KDR, STMN3, CYP26B1, RNF182, PPARGC1B, PPP4R4,
SLA, BHLHE40, CSRNP3, TLR2, BTBD9, CD83, PLPPR4, TSPYL2, PDE1B, SHC3, ANKRD29, TIPE1, AHNAK, IPCEF1, POLN, SLCO2A1, ASIC2, CACHD1, NOSTRIN, GDAP1L1, ADH1A, GRM1, STK32C, DUSP8, MACROD2,
JAG2, PRSS2, CAMKK2, SEMA3G, NPTX1, CASKIN1, GPR143, PTER, GRM3, BBOX1, PAK6, CDS1, SLC32A1, TAGLN, NCDN, CAVIN2, PRSS3, INHBB, RBP4, PDE2A, AHCYL1, RASL10A, SMPX, FSTL4, IFITM3,
SHROOM3, MPPED2, RSPH1, ANXA6, SYT13, HCN1, MAST3, APBA2, NKAIN3, ZBTB16, SEZ6, ARHGEF7, ADCYAP1, RBFOX1, GABRB3, INPP5D, ENKUR, CTNNA2, PRRG3, MAP2, CADM3, NRXN1, HPCAL4, TMTC1, MT2A,
BAIAP3, PIP5K1B, DIRAS2, CLSTN2, DRC11, RGS5, CACNA1G, VSIR, CASQ1, NR2E1, ALDH4A1, CTSH, MICAL2, CYFIP2, SLC2A3, BIN2, ICA1, B3GALT2, PODXL, MAPK10, SLC4A10, RNASE6, ABCB1, GLS2, C3,
DOCK2, CASQ2, ZDHHC21, RELN, ABCG2, NREP, CD14, PEBP4, MAP3K5, P2RX5, IFI27, APBB1IP, CYP4B1, APOL2, RTN2, PPP1R1A, FAM81A, EDN1, HES1, ATP2B2, GALNTL5, PLA1A, SPTSSB, MYCT1, PDLIM1,
WFDC1, BCAR3, ACSBG1, PDYN, GLS, AMOT, PAX6, FXYD1, USP46, FOXC1, DOC2A, SLC39A10, TBR1, TNXA, CYBB, TBC1D4, MYOM2, ARHGEF9, KRTAP3-1, CELF4, GLRB, ECRG4, NMNAT2, MCTP1, IGFBP6,
NETO1, NCAM1, EPHB1, MX2, RCSD1, SLC60A1
